Organism: Rattus norvegicus
Source: Gene Ontology annotations
Aspect: biological process
Evidence codes: IEP expression pattern

Genes annotated directly (1):
- Ptafr (platelet-activating factor receptor): involved in, IEP PMID:9321918

Further genes annotated to more specific terms (216):
Pde4d, Hnf4a, Tek, Fosb, Asph, Cps1, Cftr, C1s, App, Cib2, Rapgef3, Sftpc, Aqp9, Mat2a, Pla2g5, Nt5e, Ahr, Sod1, Cdo1, Pfkfb1, Srebf1, Il6r, Crtc3, Ptprn, Hspa5,
Foxm1, Dmtn, Alas1, Aldh3a1, Bcl2, Fosl1, Rplp1, Aldob, Ccl2, Plat, P2ry6, Carm1, Src, Junb, Adgrf1, Casp1, Ptgs2, Zfp36l1, P2rx4, Slc6a4, Gucd1, Hcn2, P2rx7, Lipc, Pde2a,
P2rx6, Ssh1, Rap1b, Crem, Itpr2, Nos3, Jun, Kcne1, Adipoq, Eef2k, Ptprv, Mos, Thbd, Gpd1, P2rx5, Acp2, Col1a1, Birc2, Sparc, Akap9, Ren, Kcnj8, Kdm1a, Rpl13a, Ndufs4,
Wnt10b, Lpar1, Hmga1, Pck1, Sell, Errfi1, Fbn1, Sdc1, Ampd1, Pde3a, Mmp19, Plcg2, Pten, Vgf, ENSRNOG00000066432, Dntt, Akap6, Penk, Srd5a1, Actr3, Pik3cg, Agxt, Nox4, Akap1, P2ry12,
Dgkq, Hcn4, Tat, Tlr7, Gata6, Mapk1, Oxt, Ins1, Inhbb, Trpc3, ENSRNOG00000063623, Fos, Rela, Stat4, Fosl2, Pygm, Abcc9, Stat1, Crtc1, Il18, Bsg, Tyr, Slc26a6, Hsd3b1, Rplp1l1,
Crtc2, Ass1, Top2b, Taf1, P2rx1, Pklr, Hmgcs2, Ptk2b, Slc5a5, Enpp1, Pax4, Tf, Rplp2, Cyp17a1, Areg, Fbp1, Cyp11a1, Stc1, Inpp5k, Rapgef1, Kcnj11, Star, LOC100360522, Atp7b, Crls1,
Dusp1, Pebp1, Aqp1, Apex1, Pik3r1, Slc8a3, Akap7, Cyp7b1, Hsp90b1, Cyp27b1, Slc26a3, Ldha, Rap1a, Fdx1, Nme1, Duox1, Igfbp5, Gata1, Trpm4, Per1, Top1, Got1, Serpina3n, Ep300, Ryr1,
Asl, Itpr3, Aanat, Sphk1, Bcl2l1, Cdk2, Kcnq1, Wt1, Il1b, P2rx3, Cited1, Cnga3, Atp5po, Ppargc1b, Braf, Pnpt1, Hspd1, Pdxp, Rapgef2, P2rx2, Hcn1, Bckdhb, Slc8a1, Rplp0, Aqp8,
Bckdha, Serpine1, Hcn3, Slc6a3, Npr2, Egr1, Ccnd2, Panx1, Cyp1b1, Trpv1, Duox2, Entpd1, Crhbp, Sftpb, Icam1, Itpr1

GO term: response to organophosphorus
Any process that results in a change in state or activity of a cell or an organism (in terms of movement, secretion, enzyme production, gene expression, etc.) as a result of an organophosphorus stimulus. Organophosphorus is a compound containing phosphorus bound to an organic molecule; several organophosphorus compounds are used as insecticides, and they are highly toxic cholinesterase inhibitors.
Identifier: GO:0046683
Parent terms: is a response to chemical
Child terms with annotated genes: response to ATP (43); response to cAMP (167); response to cGMP (11); response to 2-O-acetyl-1-O-hexadecyl-sn-glycero-3-phosphocholine (2); response to 1-oleoyl-sn-glycerol 3-phosphate (2); response to phosphatidylethanolamine (1); response to pyrimidine ribonucleotide (3)
